Organism: Xenopus tropicalis
Source: Gene Ontology annotations
Aspect: biological process
Evidence codes: ISS sequence or structural similarity

Genes annotated directly (2):
- spast (spastin): acts upstream of or within, ISS
- chmp4b (charged multivesicular body protein 4B): acts upstream of or within, ISS

Further genes annotated to more specific terms (1):
- slc25a46 (solute carrier family 25 member 46)

GO term: membrane fission
A process that is carried out at the cellular level which results in the separation of a single continuous membrane into two membranes.
Identifier: GO:0090148
Synonyms: membrane scission
Parent terms: is a membrane organization
Child terms with annotated genes: mitochondrial membrane fission (1)
